Relations of Homo sapiens PLCL1 in curated interaction databases, through Pathway Commons

PLCL1 interacts with DCAF10 (BioGRID) [PMID 37689310]; HSPA5 (IntAct/BioGRID) [PMID 30021884]; KIN (IntAct/BioGRID) [PMID 30021884].